ferredoxin-NADP+ reductase activity
Xenopus tropicalis, Gene Ontology annotations

Catalysis of the reaction: 2 reduced [2Fe-2S]-[ferredoxin] + NADP+ + H+ = 2 oxidized [2Fe-2S]-[ferredoxin] + NADPH.

Identifier: GO:0004324
Synonyms: ferredoxin-NADP reductase activity
Parent terms: is a ferredoxin-[NAD(P)H] reductase activity
Aspect: molecular function
Evidence codes: IBA biological aspect of ancestor; IEA electronic annotation

Genes annotated directly (1):
- fdxr (ferredoxin reductase): enables, IEA; IBA
